Organism: Homo sapiens
Source: ChEA3 tissue library, prostate
Content: genes co-expressed with the factor in samples of this tissue

Co-expressed genes (300):
ZC3H8, HNRNPA1P54, ZNF397, NEGR1, FBXL18, GDPGP1, BTBD7P1, S1PR2, DOCK7, LRRC69, SSTR2, ATAD3C, LMOD3, SHOX, RP11-38O23.4, FLVCR1, YIPF4, USP8, PAQR8, TTC28, FOXP1, CNNM2, TNFSF13B, RP11-44M6.3, MOG,
NEUROD2, SKIL, HEPACAM, RNF24, UBE2W, AC092933.4, KCNJ15, RPSAP48, NEUROD1, RNF168, FAM184B, TPH1, RIPOR2, CNOT6L, SLC13A5, MLLT3, PCDHGA10, SLITRK4, WIPF2, ME2, PLCE1, KCNJ2, BICC1, PPARA, GPR82,
FAABTP, ZNF26, TNPO1, RP4-569D19.5, NPM1P40, LCMT2, NEDD9, LRAT, TRIM13, MAVS, SOX11, HYCC1, BMPR1B, RRP15, DNASE1, AP1M1, KIN, PPIAL4G, MED28, AC073065.3, RP11-157L3.11, YAF2, ZNG1C, BTN3A2, CD226,
SLC35E3, PLEKHA3, GOLM2, RP11-1264N5.1, ABL2, INTS6, ZNF891, CRYBB2P1, FLRT2, ZNF121, ZFP14, SP100, AL596220.1, GMFB, RO60, KRABD5, ANKLE1, ACSM2B, NCALD, PSG2, CEBPZOS, TAC4, MLANA, DNMT3A, ZNF667,
ZNF793, ZNF660, ZNF66, CACNA1D, MTND2P2, CHST12, CATSPER2, SLC60A2, ANKRD54, ZNF713, MBD5, ZNF674, THAP6, LRP2BP, HLA-DQA1, FAM221A, KCNJ5, CXCL14, SLITRK5, ZNF506, BBIP1, PCDHGA8, LHFPL5, ZNF546, HYKK,
FBXL2, ZNF382, STRIP2, ADH4, ZNF431, MTND1P32, BORCS8, ICA1L, ZNF562, MPV17L, GABPB2, NIBAN3, ZNF493, CTC-281F24.3, RP11-111M22.2, SLC27A5, MARVELD2, ZNF557, RP11-814E24.1, ZNF268, HERC2P5, FAM227A, HERC2P8, KIR3DX1, LRRC57,
ZNF333, TRMT9B, ABRAXAS1, ZBTB25, CDKL1, TCAF2, SPDYA, POU5F2, DMAC2L, AGO3, ARL17B, GTF2IRD2, CEP43, C5AR2, FAM47E, ZNF233, NDUFV3, ZNF470, ZNF426, AKR1B15, LINC02898, RP11-1023L17.1, OLA1P3, MYLK3, CTCFL,
GYG2P1, GPR155, TMEM116, AC073333.1, TRIM72, RP11-455G16.1, RP11-307A17.2, AL136097.1, SLC2A11, RPS6KA5, SPATA6L, NAIP, TLCD2, ZNF445, NPAP1, ZNF587B, MDM4, ARL17A, PCDHB1, TVP23C, TMEM67, TTC7B, PLEKHA5, LPAL2, CCDC66,
PDE6A, PHACTR1, ZNF8, SHPRH, MACROD2, CCDC125, RPLP0P2, LRCH3, ITK, NPHP3, MTO1, PCDHA4, AC097721.1, TYW5, CFAP70, MROH7, CADM1, POC1B, RP11-124L9.2, SHROOM4, ZNF548, ZNF829, OR7E94P, KLHL6, ATXN3,
HELB, ZC3H12D, TRMT10B, PRRG3, CACNA1A, ASPA, PAAF1, AC092881.1, TMC2, ZNF347, TEX9, FOXL2NB, PDE11A, LINC02210, RP11-226E21.4, GPR137C, ZNF585B, TMEM192, RAD51D, HINFP, ZNF519, ZNF568, WHAMMP2, KLF8, KLRD1,
TSPAN19, CCDC30, SANBR, PFN1P2, NABP1, CYB5R5, C12orf76, SLC14A2, C4BPB, HOOK3, KIF6, RP3-499B10.3, ZNF280D, CATSPERG, RP5-1000K24.2, ZNF234, WDR31, PSMG4, TRIM52, RAB12, ANKS4B, SLFN12L, ZNF549, KCNJ3, ZNF587,
PRXL2C, TSPAN10, USP49, ZDHHC15, AMN1, L3MBTL1, SLC25A16, AC079753.4, ACTR3C, RASGEF1B, RP11-551L14.4, ZNF283, MTATP6P20, FAM9B, SMAD2, IDH2, ZNF85, ATAD2B, AC009060.1, ALPK1, ZNF621, RBMS3, AC156455.2, ZNF611, AP000347.2

Transcription factor: ZNF419 (zinc finger protein 419)
